microRNA set: Strbp
Species: Mus musculus
Database: miEAA, miRTarBase mature

microRNAs (31):
mmu-miR-1195, mmu-miR-1199-5p, mmu-miR-1b-5p, mmu-miR-26a-5p, mmu-miR-290a-3p, mmu-miR-292a-3p, mmu-miR-297b-3p, mmu-miR-3089-5p, mmu-miR-329-3p, mmu-miR-339-5p, mmu-miR-344d-3p, mmu-miR-344e-3p, mmu-miR-362-3p, mmu-miR-363-5p, mmu-miR-410-3p, mmu-miR-466a-3p, mmu-miR-466b-3p, mmu-miR-466c-3p, mmu-miR-466d-3p, mmu-miR-466e-3p, mmu-miR-466i-3p, mmu-miR-466n-3p, mmu-miR-466p-3p, mmu-miR-467a-5p, mmu-miR-467g,
mmu-miR-665-3p, mmu-miR-669m-3p, mmu-miR-693-3p, mmu-miR-804, mmu-miR-875-3p, mmu-miR-876-5p
